# PD-32577

Organism: Homo sapiens
Source: Probes & Drugs

Targets (4):
- CACNA1B (calcium voltage-gated channel subunit alpha1 B): biochemical pActivity 6.01
- CACNA1C (calcium voltage-gated channel subunit alpha1 C): cellular pActivity 5.7
- CACNA1D (calcium voltage-gated channel subunit alpha1 D): cellular pActivity 5.7
- CACNA1S (calcium voltage-gated channel subunit alpha1 S): cellular pActivity 5.7
